abnormal regenerating tail
Xenopus tropicalis, Xenbase phenotype annotations

Abnormality of regenerating tail.

Identifier: XPO:0100059
Synonyms: abnormality of regenerating tail

Genes whose perturbation gives this phenotype (1):
- hif1a (hypoxia inducible factor 1 subunit alpha): morpholino injection PMID:35065905
